# paranodal junction maintenance

Organism: Macaca mulatta
Source: Gene Ontology annotations
Aspect: biological process
Evidence codes: IEA electronic annotation

The maintenance of a paranodal junction, a highly specialized cell-cell junction found in vertebrates, which forms between a neuron and a glial cell, and has structural similarity to Drosophila septate junctions. A paranodal junction flanks the node of Ranvier in myelinated nerve, electrically isolates the myelinated from unmyelinated nerve segments, and physically separates the voltage-gated sodium channels at the node from the cluster of potassium channels underneath the myelin sheath.

Genes annotated directly (2):
- CNTNAP1 (contactin associated protein 1): involved in, IEA
- WHRN (whirlin): involved in, IEA

Identifier: GO:1990227
Synonyms: axoglial septate junction maintenance; paranodal axoglial junction maintenance; paranodal septate maintenance
Parent terms: is a cell-cell junction maintenance
